Organism: Homo sapiens
Source: MSigDB 2026.2.Hs, GO biological process

Members (8):
TRIM15, FMR1, CLEC4M, BST2, KPNA2, KPNA6, CD209, NMT2

Set: GOBP_TRANSPORT_OF_VIRUS
transport of virus
Exact source: GO:0046794
